Gene set: Alcohol Or Other Drugs Use
Species: Homo sapiens
Database: Harmonizome dataset DisGeNET Gene-Disease Associations
Link: https://www.disgenet.org/browser/0/1/0/C0237123
Set type: disease
Association: gene-disease associations curated from genetic association studies
Measurement: genetic association by data aggregation from genome-wide association and other genetic association studies

Genes (104):
- ABCB1 (ATP binding cassette subfamily B member 1)
- ACACA (acetyl-CoA carboxylase alpha)
- ACAT1 (acetyl-CoA acetyltransferase 1)
- ACE (angiotensin I converting enzyme)
- ADRA2A (adrenoceptor alpha 2A)
- AGRP (agouti related neuropeptide)
- ALB (albumin)
- ALDH2 (aldehyde dehydrogenase 2 family member)
- APOE (apolipoprotein E)
- ARL2BP (ARF like GTPase 2 binding protein)
- ARSD (arylsulfatase D)
- ARSI (arylsulfatase family member I)
- ARTN (artemin)
- ASPRV1 (aspartic peptidase retroviral like 1)
- AVP (arginine vasopressin)
- BAG3 (BAG cochaperone 3)
- BCAR1 (BCAR1 scaffold protein, Cas family member)
- BMP2 (bone morphogenetic protein 2)
- BMP4 (bone morphogenetic protein 4)
- BMS1 (BMS1 ribosome biogenesis factor)
- BRD4 (bromodomain containing 4)
- BSND (barttin CLCNK type accessory subunit beta)
- CADM2 (cell adhesion molecule 2)
- CALM1 (calmodulin 1)
- CALM2 (calmodulin 2)
- CALM3 (calmodulin 3)
- CAP1 (cyclase associated actin cytoskeleton regulatory protein 1)
- CDH1 (cadherin 1)
- CHRM2 (cholinergic receptor muscarinic 2)
- CHRM5 (cholinergic receptor muscarinic 5)
- CHRNA3 (cholinergic receptor nicotinic alpha 3 subunit)
- CHRNA5 (cholinergic receptor nicotinic alpha 5 subunit)
- CHRNB4 (cholinergic receptor nicotinic beta 4 subunit)
- CLTA (clathrin light chain A)
- COL9A1 (collagen type IX alpha 1 chain)
- COMT (catechol-O-methyltransferase)
- CSE1L (chromosome segregation 1 like)
- CTNND1 (catenin delta 1)
- DRD2 (dopamine receptor D2)
- DRD4 (dopamine receptor D4)
- EXT1 (exostosin glycosyltransferase 1)
- FAAH (fatty acid amide hydrolase)
- FAT1 (FAT atypical cadherin 1)
- FBLIM1 (filamin binding LIM protein 1)
- GABRA2 (gamma-aminobutyric acid type A receptor subunit alpha2)
- GABRA6 (gamma-aminobutyric acid type A receptor subunit alpha6)
- GAD1 (glutamate decarboxylase 1)
- GFER (growth factor, augmenter of liver regeneration)
- GH1 (growth hormone 1)
- GJA1 (gap junction protein alpha 1)
- GNB1 (G protein subunit beta 1)
- GOPC (golgi associated PDZ and coiled-coil motif containing)
- GREM1 (gremlin 1, DAN family BMP antagonist)
- GSTK1 (glutathione S-transferase kappa 1)
- GUCY2D (guanylate cyclase 2D, retinal)
- HACD1 (3-hydroxyacyl-CoA dehydratase 1)
- HERPUD1 (homocysteine inducible ER protein with ubiquitin like domain 1)
- HOMER1 (homer scaffold protein 1)
- JTB (jumping translocation breakpoint)
- KRT7 (keratin 7)
- LNPEP (leucyl and cystinyl aminopeptidase)
- LTA (lymphotoxin alpha)
- MAOA (monoamine oxidase A)
- MAS1 (MAS1 proto-oncogene, G protein-coupled receptor)
- MAT1A (methionine adenosyltransferase 1A)
- MTA2 (metastasis associated 1 family member 2)
- NBEAL1 (neurobeachin like 1)
- NCAM1 (neural cell adhesion molecule 1)
- NOTCH1 (notch receptor 1)
- NR1I2 (nuclear receptor subfamily 1 group I member 2)
- NRG1 (neuregulin 1)
- NTN1 (netrin 1)
- OGN (osteoglycin)
- OPRM1 (opioid receptor mu 1)
- OXTR (oxytocin receptor)
- PANK2 (pantothenate kinase 2)
- PDE4B (phosphodiesterase 4B)
- PICALM (phosphatidylinositol binding clathrin assembly protein)
- PTGS2 (prostaglandin-endoperoxide synthase 2)
- PTPRC (protein tyrosine phosphatase receptor type C)
- RHPN2 (rhophilin Rho GTPase binding protein 2)
- SCLY (selenocysteine lyase)
- SDHAF2 (succinate dehydrogenase complex assembly factor 2)
- SERPINB6 (serpin family B member 6)
- SERPINF2 (serpin family F member 2)
- SGCA (sarcoglycan alpha)
- SGSH (N-sulfoglucosamine sulfohydrolase)
- SLC6A2 (solute carrier family 6 member 2)
- SLC6A3 (solute carrier family 6 member 3)
- SLC6A4 (solute carrier family 6 member 4)
- SLCO6A1 (solute carrier organic anion transporter family member 6A1)
- SMAD7 (SMAD family member 7)
- SMS (spermine synthase)
- SNAP25 (synaptosome associated protein 25)
- SNAP91 (synaptosome associated protein 91)
- SORBS1 (sorbin and SH3 domain containing 1)
- SPAG9 (sperm associated antigen 9)
- TAL1 (TAL bHLH transcription factor 1, erythroid differentiation factor)
- UTP23 (UTP23 small subunit processome component)
- WAS (WASP actin nucleation promoting factor)
- WASF1 (WASP family member 1)
- WASF2 (WASP family member 2)
- WASF3 (WASP family member 3)
- WWC1 (WW and C2 domain containing 1)
